Phenotype: Neonatal insulin-dependent diabetes mellitus
Species: Homo sapiens
Database: Human Phenotype Ontology gene annotations
Identifier: HP:0000857
Parent terms: is a Diabetes mellitus
Child terms with annotated genes: Transient neonatal diabetes mellitus (16)

Genes with this phenotype in their diseases (12):
- ABCC8 (ATP binding cassette subfamily C member 8): Isolated permanent neonatal diabetes mellitus (ORPHA:99885, very frequent)
- CNOT1 (CCR4-NOT transcription complex subunit 1): Pancreatic agenesis-holoprosencephaly syndrome (ORPHA:556955, frequent)
- EIF2AK3 (eukaryotic translation initiation factor 2 alpha kinase 3): Wolcott-Rallison syndrome (ORPHA:1667, very frequent)
- GATA6 (GATA binding protein 6): Pancreatic hypoplasia-diabetes-congenital heart disease syndrome (ORPHA:2255, very frequent)
- GCK (glucokinase): Isolated permanent neonatal diabetes mellitus (ORPHA:99885, very frequent)
- HYMAI (hydatidiform mole associated and imprinted): Paternal uniparental disomy of chromosome 6 syndrome (ORPHA:96191, very frequent)
- INS (insulin): Isolated permanent neonatal diabetes mellitus (ORPHA:99885, very frequent)
- KCNJ11 (potassium inwardly rectifying channel subfamily J member 11): Isolated permanent neonatal diabetes mellitus (ORPHA:99885, very frequent)
- PDX1 (pancreatic and duodenal homeobox 1): pancreatic agenesis 1 (OMIM:260370, 1/1); Isolated permanent neonatal diabetes mellitus (ORPHA:99885, very frequent)
- PLAGL1 (PLAG1 like zinc finger 1): Paternal uniparental disomy of chromosome 6 syndrome (ORPHA:96191, very frequent)
- PTF1A (pancreas associated transcription factor 1a): Permanent neonatal diabetes mellitus-pancreatic and cerebellar agenesis syndrome (ORPHA:65288, very frequent)
- STAT3 (signal transducer and activator of transcription 3): Isolated permanent neonatal diabetes mellitus (ORPHA:99885, very frequent)

Further genes annotated to more specific terms (9):
CEL, ZFP57, APPL1, HNF1A, PAX4, BLK, KLF11, NEUROD1, HNF4A
